# WAY-310791

Organism: Homo sapiens
Source: Probes & Drugs

Targets (8):
- CYP1A2 (cytochrome P450 family 1 subfamily A member 2): biochemical pActivity 5.0
- CYP2C9 (cytochrome P450 family 2 subfamily C member 9): biochemical pActivity 4.75
- CYP2D6 (cytochrome P450 family 2 subfamily D member 6 (gene/pseudogene)): biochemical pActivity 4.6
- CYP2C19 (cytochrome P450 family 2 subfamily C member 19): biochemical pActivity 4.95
- FTL (ferritin light chain): biochemical pActivity 4.35
- CYP3A4 (cytochrome P450 family 3 subfamily A member 4): biochemical pActivity 5.45
- HPGD (15-hydroxyprostaglandin dehydrogenase): biochemical pActivity 5.45
- MAPT (microtubule associated protein tau): biochemical pActivity 4.65
